HCC44
Homo sapiens, Harmonizome dataset DepMap CRISPR Gene Dependency

Link: https://depmap.org/portal/cell_line/ACH-000667
Set type: cell line
Association: gene-cell line associations by sensitivity of cell line to gene knockdown
Measurement: relative cell proliferation

Genes (615):
RB1, OTULINL, TSBP1, FNDC1, MMP2, RTN4, ALDH1A3, CDH12, ACTA2, TMEM145, SLC6A19, CDNF, ZNF621, PRDM12, TRPA1, GMEB2, SLITRK1, LRRC3, ELAPOR1, PHACTR4, EPHB3, TMTC3, DUOXA1, CFAP90, EIF2D,
MGAT4A, SRRM4, BMP4, OTULIN, SDR16C5, OXGR1, GOLM2, TRAF6, ZNF304, NUTM2G, SHB, LRRC46, ATRNL1, MARK3, SLF1, PRRC1, APP, TSPAN2, RGS19, SLTM, GPR179, FMNL1, HDC, CALB1, KIFC1,
TAS1R3, ARFGEF3, PLCH1, FNBP1, OR8J1, TAB2, PROM2, DNAH5, SNX10, FAM167B, PSD, KLC1, DPY19L1, HDAC6, CKAP4, PDS5B, MSH5, OR4A16, SYT1, SOWAHA, CDKL1, C1QTNF6, PLEKHA8, FBXL7, RNF39,
MYO19, TBC1D25, ZCCHC24, RUSC1, IER3, TSPYL2, DEFB116, PRKD1, PPIL3, EIF4E1B, KRTAP6-2, MEPE, HSPB8, HTR3B, TRPM8, CIART, OR4C15, OGFR, PRCP, ABCC5, CETP, RNH1, CDH11, ESPN, IFI27L1,
LRRC24, NPBWR1, KRTAP10-8, ZNF530, TNXB, FLOT2, PLPP1, CHUK, NAP1L4, RERE, RBM3, MYD88, SLC36A2, DRC7, TP53TG5, CCL27, NME1, AANAT, RNF215, ARHGEF40, OLAH, LLGL1, PWWP3B, OR2AG2, PSD2,
AGRN, SLC9A5, RNF139, RXFP1, B3GNT3, VWA7, TRIM17, FAHD2B, NKAIN1, PRMT3, HORMAD2, POC1B, ZFPL1, TMEM97, ABHD16B, OR51A4, SLC8A3, GNGT2, TNFRSF11A, ZNF787, SPIN4, C6orf163, CADPS2, PRRG2, ANK1,
LYPD6, LRRC34, CYB5D1, COL7A1, GUCA1B, NXPH1, THNSL2, STAP1, TERT, C3orf22, JOSD2, CEBPE, SLC51B, SCAF4, SESN3, LIX1L, PEX11B, PIERCE1, SMIM20, EIF4E3, ALDH4A1, NDUFA7, GIMAP8, ACBD4, CYBA,
UQCC2, NTNG2, CCDC8, TUBB3, PARP8, GPR62, SLC27A1, PRR14L, PLSCR4, MTERF4, FGF3, NRSN2, CDH16, SLC10A2, CCDC74A, BOLL, TMEM263, AP5S1, IRGM, METTL5, CRABP1, STRC, JAK1, SET, TAF1L,
DNAJC13, OLFM3, FAM81B, TXNIP, TIA1, MZT2B, BACH1, GGT7, CFAP20DC, ZNF766, SPMIP6, VSNL1, GDAP1, CERKL, RNASE7, PSME3IP1, PLG, ARL8B, SPOCK1, KIR3DL2, SFXN3, LRRC45, CCDC125, MIB2, APBB2,
SLCO1B3, ATAD3B, REM1, APOB, ARHGAP19, TMEM266, TMEM204, CC2D1B, HMSD, LSMEM2, OR52D1, RASA4B, SNX14, PPP1R13B, H1-10, PRR18, TPTE2, ASCC1, CEP290, DUSP3, YBX3, ZNF808, TUFT1, SPMAP2L, STKLD1,
FAM120B, ZNF559, MAP3K7CL, CYP11B1, SRGAP1, SLC47A2, SPSB3, MPRIP, KICS2, TARBP2, EIF3K, VMAC, PDZD2, ARL2BP, TSR3, ZNF562, OR8H1, SLC12A7, ARMCX1, ST6GAL2, FATE1, FOXRED1, SLC10A7, AFAP1L1, TBC1D28,
ARMC6, ITPRIPL1, CNNM2, DUSP12, RPH3AL, ARFIP1, AMER2, SLC33A1, CASS4, UBE2J2, CCDC144A, HFE, HORMAD1, TIMD4, ZNF772, XIRP2, ZNF219, NLRP9, HECTD2, TMEM44, FBXW5, ABCF3, TERB2, KBTBD4, ACP6,
SYTL1, WDFY2, PSME2, ERICH6B, MYLK, OR10H3, TMTC2, CHRNB1, HMBOX1, TMEM126B, DNAJC21, CMTM4, PDZK1, SPTLC3, GRAMD4, PLK5, PHF8, KIFAP3, ADCY4, ZGPAT, ADORA2B, IGSF5, GRK5, TNFRSF4, CASQ2,
SERPINA7, KREMEN2, OR51I1, BCL9, SCN2B, PIGW, THAP8, CYB5R5, RMND5A, SYPL2, ZNF320, ITPA, SIGLEC7, LCE3C, TSHZ2, CHRNA9, WHR1, PAQR9, BAG1, TCIM, FEZF2, OR52M1, SLC2A12, DCPS, CRYBB3,
EHD3, CFAP46, MAP1LC3B, GLT8D1, FAAP20, CTDSP2, FBXL18, IL36G, GSTA1, DPH2, HOXA6, EREG, OR8I2, TBC1D8, CNP, LRP4, ANGEL2, HOPX, RMDN1, COX14, PGPEP1L, SNX1, SMPD2, C1QTNF12, HSPB2,
PNRC1, PLA2G4A, TRABD2A, ZNF746, IKBKB, GMCL1, REEP6, S100Z, RCC2, CCDC102B, PFKFB1, DCAF11, SLX4IP, MAP10, SERINC1, FMO5, BICDL1, CACNG6, SIX4, SIRT4, BCKDK, OR2W1, GPR132, CHD1L, NPR3,
MAP3K7, CBFB, IFNL2, GALNT13, SH3BGRL, ZFHX3, LNX2, NUDT15, SMPD3, PBX4, MYMK, TIMM21, PLA2G15, TMEM14B, MYO6, NPEPL1, ZNF711, TRAPPC14, CDYL, ZBTB48, TLR9, THAP12, PAK2, OR8U1, ZNF429,
LTK, MYO15A, R3HDML, RNF149, FGFBP1, STARD3, FASTKD5, CSF2, MKNK1, FOXN3, ACTL10, FCHSD1, PUSL1, RAB24, RNF166, NUSAP1, HOXB9, RUFY3, PROSER1, TDRD5, HSPA14, PARP6, TAGLN, WDFY4, NPR1,
DNAJB12, RUNX2, NUDT17, MRPS15, CCDC87, STBD1, STT3A, TUBA4A, ATP7B, CLIC4, AADAC, ZNF615, COA6, TAFA2, GPANK1, QTRT2, DYNC2I1, KLK15, E2F3, TMED4, FBXO43, PERP, TCN1, SYDE2, ROM1,
ADAM20, ARID5A, ENPEP, ATRAID, KISS1, TM4SF18, RASAL1, OR7C1, GCC1, HLA-F, NBR1, GLMN, NR1D2, LIN7C, SYNGAP1, APOA1, TAS2R16, B3GNT9, RPS6KA2, VTN, SHH, BPIFB1, RAB3IL1, ARHGEF9, TEAD4,
IGSF9, MFRP, SLC16A14, AP1M1, OR51Q1, RNF183, GNAS, FAM241A, SLC3A1, SMARCC1, WDR45, KNG1, FAHD2A, SCRIB, MARCHF6, CREG1, RASGRP2, PCDHB11, ULK2, ASPM, PET100, C1QTNF9, PPP3R1, ATP10A, FAM193A,
GABRQ, SS18L1, KCNK18, GTPBP3, CALR3, TRIM58, APPL2, PCM1, SMURF2, C12orf57, ZFP91, GATM, OVGP1, CRH, OR13F1, SPCS1, MLIP, POSTN, YPEL4, KRTAP29-1, TTC7B, LYPLAL1, PIAS3, EIF4ENIF1, TRIM2,
G3BP1, ZNF771, COPS7A, METTL9, PIWIL4, AKAP1, CBX3, PPM1M, CAPNS2, ZNF467, FOXP2, FAM222B, IFT22, CA10, THEM4, MAFK, C5orf24, RHBDF2, TMEM177, BCAP31, STON2, MTRFR, OR10R2, AKAP8L, LRRC8C,
TRIP12, CXCL2, RPL39L, GFAP, AQP1, TMEM106C, TIMM17A, TCF23, SDF4, GPR174, KLF10, FURIN, HAO1, DHX58, LCN2, IFI27, NCOA4, ZNF616, HECTD1, DND1, BCHE, GABRA6, SDR9C7, SETD2, IL2RA,
ATP10D, SPINK5, COQ7, PIN4, SIGLEC6, CRACDL, TBC1D13, CHML, SPMIP9, NPEPPS, LARP4, HLA-DRA, HYLS1, OR51E2, TTC9
